Organism: Caenorhabditis elegans
Source: WormBase phenotype annotations
Further genes annotated only to more specific terms: 312

Genes whose perturbation gives this phenotype (59):
- Y111B2A.34 (ncRNA): (RNAi) WBPaper00013412
- egl-18 (Putative transcription factor egl-18): (allele) WBPaper00000635
- Y80D3A.22: (allele) WBPaper00028578
- egl-26 (Egg-laying defective protein 26): (allele) WBPaper00000635
- unc-101 (AP-1 complex subunit mu-1-I;MHD domain-containing protein): (allele) WBPaper00001868
- lin-12 (lin-12/Notch intracellular domain): (allele) WB:WBVar00089285; (allele) WB:WBVar00089664; (allele) WB:WBVar00089843
- T25C12.11 (ncRNA): (allele) WB:WBVar00089587
- gldi-8 (C2H2-type domain-containing protein): (RNAi) WBPaper00013412
- ndus-8 (putative NADH dehydrogenase): (allele) WBPaper00056617
- mac-1 (Protein mac-1): (RNAi) WBPaper00003523
- mbk-2 (Dual specificity tyrosine-phosphorylation-regulated kinase mbk-2): (RNAi) WBPaper00005756
- daf-9 (3-ketosteroid oxygenase;Cytochrome P450): (allele) WBPaper00005086
- emb-4 (AAA_12 domain-containing protein;DNA2/NAM7 helicase-like C-terminal domain-containing protein;Intron-binding protein aquarius): (allele) WBPaper00028578
- lin-17 (Frizzled-4): (allele) WB:WBVar00089659
- adr-2 (Double-stranded RNA-specific adenosine deaminase adr-2): (allele) WBPaper00056617
- dpy-22 (Mediator of RNA polymerase II transcription subunit 12): (allele) WBPaper00005632
- sdc-1 (C2H2-type domain-containing protein;Zinc finger protein sdc-1): (allele) WBPaper00000635
- ZC247.1 (63 kDa sperm flagellar membrane protein): (allele) WBPaper00005357
- epc-1 (Enhancer of polycomb-like protein): (RNAi) WBPaper00013412
- ced-12 (Cell death abnormality protein 12): (allele) WBPaper00004897
- daf-18 (Phosphatidylinositol 3,4,5-trisphosphate 3-phosphatase and dual-specificity protein phosphatase daf-18): (RNAi) WBPaper00003471
- wago-4 (Argonaute protein wago-4): (allele) WBPaper00054570
- chw-1 (CHp/Wrch Rho-like protein homolog): (allele) WBPaper00047137
- riok-1 (Serine/threonine-protein kinase RIO1): (RNAi) WBPaper00045385
- ZC247.2 (DUF4704 domain-containing protein): (allele) WBPaper00005357
- cdc-14 (Tyrosine-protein phosphatase cdc-14): (allele) WBPaper00024303
- lin-7 (Protein lin-7 homolog): (allele) WBPaper00000762
- T25C12.12 (ncRNA): (allele) WB:WBVar00089587
- sdn-1 (Syndecan;putative syndecan): (allele) WBPaper00026825
- lag-1 (Suppressor of hairless protein homolog): (RNAi) WBPaper00005357
- lin-14 (Protein lin-14): (allele) WB:WBVar00089587
- cacn-1 (Splicing factor Cactin): (RNAi) WBPaper00035978
- ifd-2 (Intermediate filament protein ifd-2): (allele) WBPaper00004897
- F22E12.3 (ShKT domain-containing protein): (allele) WBPaper00047137
- sos-1 (Son of sevenless homolog): (allele) WBPaper00029156
- let-23 (Receptor tyrosine-protein kinase let-23;receptor protein-tyrosine kinase): (allele) WBPaper00006035
- rbr-2 (Lysine-specific demethylase rbr-2): (allele) WBPaper00050080
- mlt-10 (Molting protein mlt-10): (allele) WBPaper00036066
- sumv-1 (Protein sumv-1): (allele) WBPaper00045315
- lin-11 (Protein lin-11): (allele) WBPaper00005357
- osm-11 (Notch ligand osm-11): (allele) WBPaper00032102; (RNAi) WBPaper00032102
- ZC247.6 (ncRNA): (allele) WBPaper00005357
- ain-1 (ALG-1 INteracting protein): (allele) WBPaper00042320
- egl-38 (Paired box protein 5 homolog): (allele) WBPaper00000635
- wrm-1 (Armadillo repeat-containing protein wrm-1): (allele) WBPaper00026736
- F22E12.13 (ncRNA): (allele) WBPaper00047137
- cwn-2 (Protein Wnt-2): (RNAi) WBPaper00024383
- gon-4 (GON-4-like protein): (allele) WB:WBVar00144879
- sur-2 (Mediator of RNA polymerase II transcription subunit 23): (allele) WB:WBVar00088298; (allele) WB:WBVar00088301; (allele) WB:WBVar00088309; 1 more
- eaf-1 (Ell-associated factor Eaf): (allele) WBPaper00040146
- sli-1 (E3 ubiquitin-protein ligase CBL): (allele) WBPaper00002148
- mom-2 (Protein mom-2): (RNAi) WBPaper00024383
- mat-3 (Cell division cycle protein 23 homolog): (allele) WBPaper00024252
- adr-1 (A-to-I RNA editing regulator adr-1): (allele) WBPaper00056617
- ark-1 (Ack-related non-receptor tyrosine kinase): (allele) WBPaper00004273; (allele) WB:WBVar00248934
- cul-1 (Cullin-1): (allele) WBPaper00004382
- F55A8.7: (allele) WBPaper00000635
- lin-2 (Protein lin-2): (allele) WBPaper00000762
- lin-29 (C2H2-type domain-containing protein;Zinc finger transcription factor lin-29): (allele) WBPaper00000635; (allele) WB:WBVar00145420

Phenotype: vulva development variant
Variations in the progression of the egg-laying organ of female and hermaphrodite nematodes over time, from its formation to the mature structure compared to control. In nematodes, the vulva is formed from ventral epidermal cells during larval stages to give rise to a fully formed vulva in the adult.
Identifier: WBPhenotype:0000699
Parent terms: is a reproductive system development variant
Child terms with annotated genes: vulva cell fate specification variant (307); vulval invagination variant L4 (39); vulval development incomplete (2)
